TG(18:0/14:0/18:2(9Z,12Z))[iso6]
Homo sapiens, Harmonizome dataset HMDB Metabolites of Enzymes

Link: http://www.hmdb.ca/metabolites/HMDB10430
Set type: metabolite
Association: protein-metabolite associations by manual literature curation
Measurement: association by literature curation

Genes (26):
- PLIN4 (perilipin 4)
- LIPF (lipase F, gastric type)
- PNLIPRP3 (pancreatic lipase related protein 3)
- MOGAT3 (monoacylglycerol O-acyltransferase 3)
- MGLL (monoglyceride lipase)
- PNLIPRP1 (pancreatic lipase related protein 1)
- DGAT2 (diacylglycerol O-acyltransferase 2)
- MOGAT2 (monoacylglycerol O-acyltransferase 2)
- PNLIPRP2 (pancreatic lipase related protein 2 (gene/pseudogene))
- MOGAT1 (monoacylglycerol O-acyltransferase 1)
- LPL (lipoprotein lipase)
- CEL (carboxyl ester lipase)
- LIPG (lipase G, endothelial type)
- MTTP (microsomal triglyceride transfer protein)
- DGAT1 (diacylglycerol O-acyltransferase 1)
- APOC2 (apolipoprotein C2)
- PNPLA2 (patatin like domain 2, triacylglycerol lipase)
- LIPC (lipase C, hepatic type)
- PLB1 (phospholipase B1)
- PNPLA3 (patatin like domain 3, 1-acylglycerol-3-phosphate O-acyltransferase)
- PNLIP (pancreatic lipase)
- GPAT3 (glycerol-3-phosphate acyltransferase 3)
- PNPLA4 (patatin like domain 4, phospholipase and triacylglycerol lipase)
- P4HB (prolyl 4-hydroxylase subunit beta)
- CES1 (carboxylesterase 1)
- LIPE (lipase E, hormone sensitive type)
